# Adamantinous Craniopharyngioma

Organism: Homo sapiens
Source: DisGeNET, all sources
Class: Neoplastic Process

Score 0.3 or more (2):
CTNNB1, BRAF

Score below 0.1, mostly text-mined (46):
- NDUFAB1 (NADH:ubiquinone oxidoreductase subunit AB1)
- CPAT1 (cerebral palsy, ataxic 1)
- IL6 (interleukin 6)
- SERPINA3 (serpin family A member 3)
- AHSG (alpha 2-HS glycoprotein)
- ANXA2 (annexin A2)
- FAS (Fas cell surface death receptor)
- BMP2 (bone morphogenetic protein 2)
- BMP4 (bone morphogenetic protein 4)
- CD44 (CD44 molecule (IN blood group))
- CEL (carboxyl ester lipase)
- CFTR (CF transmembrane conductance regulator)
- COL6A3 (collagen type VI alpha 3 chain)
- CP (ceruloplasmin)
- CYP2E1 (cytochrome P450 family 2 subfamily E member 1)
- EGFR (epidermal growth factor receptor)
- EPHB2 (EPH receptor B2)
- FGF2 (fibroblast growth factor 2)
- FXN (frataxin)
- GH1 (growth hormone 1)
- CXCL1 (C-X-C motif chemokine ligand 1)
- IGF1 (insulin like growth factor 1)
- IL1A (interleukin 1 alpha)
- IL4 (interleukin 4)
- IL10 (interleukin 10)
- IL13 (interleukin 13)
- IDO1 (indoleamine 2,3-dioxygenase 1)
- MKI67 (marker of proliferation Ki-67)
- PDCD1 (programmed cell death 1)
- MAPK1 (mitogen-activated protein kinase 1)
- MAP2K7 (mitogen-activated protein kinase kinase 7)
- CXCL12 (C-X-C motif chemokine ligand 12)
- SOX2 (SRY-box transcription factor 2)
- SPINK1 (serine peptidase inhibitor Kazal type 1)
- NKX2-1 (NK2 homeobox 1)
- CXCR4 (C-X-C motif chemokine receptor 4)
- AXIN2 (axin 2)
- PROM1 (prominin 1)
- MBD2 (methyl-CpG binding domain protein 2)
- NFS1 (NFS1 cysteine desulfurase)
- POSTN (periostin)
- ISCU (iron-sulfur cluster assembly enzyme)
- CD274 (CD274 molecule)
- LYRM4 (LYR motif containing 4)
- MIB1 (MIB E3 ubiquitin protein ligase 1)
- CPP (ceruloplasmin pseudogene)

UMLS: C0431129
